defense response to Gram-positive bacterium
Drosophila melanogaster, Gene Ontology annotations

Reactions triggered in response to the presence of a Gram-positive bacterium that act to protect the cell or organism.

Identifier: GO:0050830
Synonyms: defence response to Gram-positive bacteria; defence response to Gram-positive bacterium; defense response to Gram-positive bacteria
Parent terms: is a defense response to bacterium
Aspect: biological process
Evidence codes: IBA biological aspect of ancestor; IDA direct assay; IEA electronic annotation; IEP expression pattern; IGI genetic interaction; IMP mutant phenotype

Genes annotated directly (42):
- Anp (Andropin): involved in, IDA PMID:1899226; IEA
- BomBc1 (Bomanin Bicipital 1): involved in, IEP PMID:36322050
- BomS3 (Bomanin Short 3): involved in, IEP PMID:36322050
- BomS4 (Bomanin Short 4): involved in, IEP PMID:36322050
- CecA1 (Cecropin A1): involved in, IDA PMID:2390977; IBA; IEA
- CecA2 (Cecropin A2): involved in, IDA PMID:2390977; IBA; IEA
- CecB (Cecropin B): involved in, IDA PMID:2390977; IBA; IEA
- CecC (Cecropin C): involved in, IDA PMID:1740152; IBA; IEA
- CG13551 (uncharacterized protein): involved in, IDA PMID:19270403
- Coq2 (Coenzyme Q biosynthesis protein 2): involved in, IMP PMID:21518260
- Def (Defensin): involved in, IDA PMID:7588819; IEA
- Dif (Dorsal-related immunity factor): involved in, IMP PMID:10843389; IMP PMID:11823479; IMP PMID:14684822; IMP PMID:19221590
- Dro (Drosocin): involved in, IDA PMID:7588819
- eater (eater): involved in, IMP PMID:25681394
- GNBP1 (Gram-negative bacteria binding protein 1): involved in, IGI with PGRP-SA PMID:14684822; IMP PMID:14684822; IMP PMID:14722090; IGI with PGRP-SA, modSP PMID:19590012; 1 more
- Gprk2 (G protein-coupled receptor kinase 2): involved in, IMP PMID:20421637
- grass (Gram-positive Specific Serine protease): involved in, IMP PMID:16631589; IGI with psh PMID:18724373; IMP PMID:18724373; IGI with modSP PMID:19590012; 1 more
- Gyc76C (Guanylyl cyclase at 76C): involved in, IMP (part of antibacterial innate immune response) PMID:34988396
- Listericin (listericin): involved in, IDA PMID:20348097; IMP PMID:20348097
- modSP (modular serine protease): involved in, IMP PMID:26843333; IMP PMID:31018123
- Mtk (Metchnikowin): involved in, IDA PMID:7588819
- Myd88 (Myd88): involved in, IMP PMID:11743586; IMP PMID:22464168; IBA
- Pebp1 (Phosphatidylethanolamine-binding protein 1): involved in, IMP PMID:19545586
- PGRP-LB (Peptidoglycan recognition protein LB): involved in, IDA PMID:12032070; IBA
- PGRP-LE (Peptidoglycan recognition protein LE): involved in, IDA PMID:15538387; IBA
- PGRP-SA (Peptidoglycan recognition protein SA): involved in, IDA PMID:11742401; IGI with GNBP1 PMID:14684822; IGI with SPE PMID:16399077; IGI with GNBP1, modSP PMID:19590012; 2 more
- PGRP-SC1a (Peptidoglycan recognition protein SC1a): involved in, IMP PMID:16407137; IBA
- PGRP-SC1b (Peptidoglycan recognition protein SC1b): involved in, IMP PMID:16407137; IBA
- PGRP-SD (Peptidoglycan recognition protein SD): involved in, IDA PMID:15448690; IMP PMID:15448690; IMP PMID:27851910; IBA
- PPO1 (Prophenoloxidase 1): involved in, IGI with PPO2 PMID:24788090; IMP PMID:24788090; IMP PMID:31018123
- PPO2 (Prophenoloxidase 2): involved in, IGI with PPO1 PMID:24788090; IGI with PPO1 PMID:31018123
- psh (persephone): involved in, IMP PMID:26843333; IGI with Hayan PMID:31018123
- Sp7 (Serine protease 7): involved in, IMP PMID:31018123
- SPE (Spatzle-Processing Enzyme): involved in, IMP PMID:16399077; IMP PMID:16631589; IDA PMID:16996061; IGI with modSP PMID:19590012; 1 more
- sphe (spheroide): involved in, IMP PMID:16631589
- sphinx1 (sphinx1): involved in, IMP PMID:16631589
- sphinx2 (sphinx2): involved in, IMP PMID:16631589
- spirit (Serine Protease Immune Response Integrator): involved in, IMP PMID:16631589
- spz (spatzle): involved in, IMP PMID:11823479; IDA PMID:12872120; IMP PMID:16894030; IMP PMID:26843333
- Tep3 (Thioester-containing protein 3): involved in, IMP PMID:16336044
- Tl (Toll): involved in, IDA PMID:12872120
- wntD (wnt inhibitor of Dorsal): involved in, IGI with dl PMID:16107793; IMP PMID:16107793

Genes annotated directly: involved in, IBA (7):
- PGRP-LA (Peptidoglycan recognition protein LA)
- PGRP-LC (Peptidoglycan recognition protein LC)
- PGRP-LD (Peptidoglycan recognition protein LD)
- PGRP-LF (Peptidoglycan recognition protein LF)
- PGRP-SB1 (Peptidoglycan recognition protein SB1)
- PGRP-SB2 (Peptidoglycan recognition protein SB2)
- PGRP-SC2 (Peptidoglycan recognition protein SC2)
